Relations of Homo sapiens PIP4K2C in MSigDB transcription factor motif sets, through Pathway Commons

PIP4K2C has its expression controlled by ATP12A; JUN; NKX2-1; TCF3.